Organism: Canis lupus familiaris
Source: Gene Ontology annotations
Aspect: molecular function
Evidence codes: IEA electronic annotation

Genes annotated directly (1):
- MINPP1 (multiple inositol-polyphosphate phosphatase 1): enables, IEA

GO term: bisphosphoglycerate 3-phosphatase activity
Catalysis of the reaction: (2R)-2,3-bisphosphoglycerate + H2O = (2R)-2-phosphoglycerate + phosphate.
Identifier: GO:0034417
Parent terms: is a phosphatase activity
